Gene set: GOBP_EXECUTION_PHASE_OF_APOPTOSIS
Species: Homo sapiens
Database: MSigDB 2026.2.Hs, GO biological process
Description: execution phase of apoptosis
Exact source: GO:0097194

Members (75):
FOXL2, MIR30B, CYCS, CAPN10, DEDD2, EXOG, GPER1, ZC3H12A, CECR2, PLSCR2, TP53BP2, IL6, TP53, STK24, COLEC11, HSPD1, SIRT2, XKR6, TNFRSF1A, BAX, CXCR3, BBC3, MADD, CASP10, HTR2A,
DNASE2, NME1, DNASE1L3, DNASE2B, FAP, ACVR1C, BLCAP, TRPC5, TAOK1, CIDEA, FADD, NFKBIZ, CDK5RAP3, ENDOG, XKR8, BNIP1, XKR4, MIR15A, CASP7, FZD3, CASP2, PTGIS, BOK, VPS54, TOP2A,
HTRA2, AIFM3, PLSCR1, DICER1, FASLG, CIDEB, DFFB, CASP3, XRCC4, CIDEC, XKR9, DFFA, XKR7, NDUFA13, CTSD, RIPK1, CASP8, CASP9, HNF1A, BCL2L1, ACIN1, MIRLET7B, ERN2, NPR2, DLC1
